Gene set: GOBP_NEGATIVE_REGULATION_OF_TRANSMISSION_OF_NERVE_IMPULSE
Species: Mus musculus
Database: MSigDB 2026.2.Mm, GO biological process
Description: negative regulation of transmission of nerve impulse
Exact source: GO:0051970

Members (11):
Avp Avpr1a Cntnap2 Glra1 Gpr35 Grp Hcrt Kcnc4 Mtnr1b Npy2r Pyy
